# abnormal lacrimal apparatus morphology

Organism: Mus musculus (genes given as human orthologs)
Source: Harmonizome dataset MPO Gene-Phenotype Associations
Set type: phenotype
Association: gene-phenotype associations from phenotyping studies of knockout mice
Measurement: association by various assays depending on phenotype

any structural anomaly of the network of orbital structures of the eye that secrete and drain tears from the surface of the eyeball into the nasal cavity; these parts include the lacrimal glands, lacrimal lake, lacrimal ducts, lacrimal canals, lacrimal sacs, nasolacrimal ducts, and lacrimal puncta (Mammalian Phenotype Ontology, MP_0008968)

Genes (18):
ALDH1A3 CCR7 CFTR E2F1 FGFR2 FIGN FOXC1 ID3 KAT6B NCDN NDST1 OTX1 PAX6 PITX3 PRLR SIX1 TP63 VSX2

Link: http://www.informatics.jax.org/searches/Phat.cgi?id=MP:0008968
